MP_BOWED_FIBULA
Mus musculus, MSigDB 2026.2.Mm, Mammalian Phenotype Ontology

increased curvature of the lateral and smaller bone of the lower limb

Exact source: MP:0004372

Members (7):
Ccn2 Fgfr3 Fstl1 Gli3 Il6st Phospho1 Zbtb16
